Organism: Mus musculus
Source: miEAA, miRTarBase mature

microRNAs (1):
mmu-miR-206-3p

microRNA set: Ptplad1
